positive regulation of neutrophil apoptotic process
Bos taurus, Gene Ontology annotations

Any process that activates or increases the frequency, rate, or extent of neutrophil apoptotic process.

Identifier: GO:0033031
Synonyms: up regulation of neutrophil apoptosis; up-regulation of neutrophil apoptosis; upregulation of neutrophil apoptosis
Parent terms: is a positive regulation of immune system process; is a regulation of neutrophil apoptotic process; is a positive regulation of myeloid cell apoptotic process; is a positive regulation of leukocyte apoptotic process
Regulates: positively regulates neutrophil apoptotic process
Aspect: biological process
Evidence codes: IEA electronic annotation

Genes annotated directly (3):
- PIK3CD (phosphatidylinositol-4,5-bisphosphate 3-kinase catalytic subunit delta): involved in, IEA
- ANXA1 (annexin A1): involved in, IEA
- PIK3CB (phosphatidylinositol-4,5-bisphosphate 3-kinase catalytic subunit beta): involved in, IEA
